Gene list: abnormal peritubular capillary endothelium morphology
Species: Mus musculus (genes given as human orthologs)
Database: Harmonizome dataset MPO Gene-Phenotype Associations
Description: any structural anomaly of the thin sheet of endothelial cells along the basal lamina of renal tubular cells characterized by their attenuated shape and numerous regularly-spaced transcellular pores (aka fenestrae or fenestrations); the fenestrae of peritubular capillaries differ from the fenestrae of glomerular capillaries in that they are much smaller and possess a small overlying diaphragm (Mammalian Phenotype Ontology, MP_0011860)
Link: http://www.informatics.jax.org/searches/Phat.cgi?id=MP:0011860
Set type: phenotype
Association: gene-phenotype associations from phenotyping studies of knockout mice
Measurement: association by various assays depending on phenotype

Genes (2):
CRIM1 PLVAP
